# biotin transmembrane transporter activity

Organism: Candida albicans SC5314
Source: Gene Ontology annotations
Aspect: molecular function
Evidence codes: IBA biological aspect of ancestor; IEA electronic annotation

Enables the transfer of biotin from one side of a membrane to the other. Biotin is cis-tetrahydro-2-oxothieno(3,4-d)imidazoline-4-valeric acid; the (+) enantiomer is very widely distributed in cells and serves as a carrier in a number of enzymatic beta-carboxylation reactions.

Genes annotated directly (1):
- VHT1: enables, IEA; IBA

Identifier: GO:0015225
Parent terms: is a monocarboxylic acid transmembrane transporter activity; is a vitamin transmembrane transporter activity; is a sulfur compound transmembrane transporter activity
